Relations of Homo sapiens GPRASP3 in MSigDB transcription factor motif sets, through Pathway Commons

GPRASP3 has its expression controlled by MEF2A.